double-strand break repair via synthesis-dependent strand annealing
Aspergillus nidulans FGSC A4, Gene Ontology annotations

SDSA is a major mechanism of double-strand break repair in mitosis which allows for the error-free repair of a double-strand break without the exchange of adjacent sequences. The broken DNA searches for and base pairs with a homologous region in an intact chromosome. DNA synthesis initiates from the 3' end of the invading DNA strand, using the intact chromosome as the template. Newly synthesized DNA is then displaced from the template and anneal with its complement on the other side of the double-strand break.

Identifier: GO:0045003
Parent terms: is a double-strand break repair via homologous recombination
Child terms with annotated genes: DNA recombinase assembly (5); DNA double-strand break processing involved in repair via synthesis-dependent strand annealing (1)
Aspect: biological process
Evidence codes: IBA biological aspect of ancestor; IEA electronic annotation

Genes annotated directly (4):
- ANIA_00598 (CENP-S family protein): involved in, IEA
- ANIA_02739 (DEAD/DEAH box helicase): involved in, IBA
- ANIA_10677 (DNA-dependent ATPase RAD54): involved in, IBA
- mph1 (3'-5' DNA helicase): involved in, IBA

Further genes annotated to more specific terms (6):
ANIA_09092, ANIA_01237, ANIA_06728, ANIA_00556, ANIA_10145, radC
